GOBP_REGULATION_OF_RAP_PROTEIN_SIGNAL_TRANSDUCTION
Mus musculus, MSigDB 2026.2.Mm, GO biological process

regulation of Rap protein signal transduction

Exact source: GO:0032487

Members (5):
Cxcl13, Kif14, Timp2, Cbl, Rdx
